Organism: Homo sapiens
Source: miEAA, GO Annotations indirect mature

microRNAs (168):
hsa-let-7a-5p, hsa-let-7b-5p, hsa-let-7c-5p, hsa-let-7d-5p, hsa-let-7e-5p, hsa-let-7f-5p, hsa-let-7g-5p, hsa-let-7i-5p, hsa-miR-1197, hsa-miR-1200, hsa-miR-1225-3p, hsa-miR-1227-3p, hsa-miR-1228-3p, hsa-miR-1233-3p, hsa-miR-1233-5p, hsa-miR-124-3p, hsa-miR-1258, hsa-miR-125b-5p, hsa-miR-1267, hsa-miR-1273h-5p, hsa-miR-1285-3p, hsa-miR-1289, hsa-miR-129-5p, hsa-miR-1292-3p, hsa-miR-1304-3p,
hsa-miR-130b-3p, hsa-miR-1343-3p, hsa-miR-143-3p, hsa-miR-149-3p, hsa-miR-16-1-3p, hsa-miR-181a-5p, hsa-miR-185-5p, hsa-miR-196a-3p, hsa-miR-1976, hsa-miR-198, hsa-miR-19a-3p, hsa-miR-202-3p, hsa-miR-2114-3p, hsa-miR-23a-5p, hsa-miR-23b-5p, hsa-miR-24-3p, hsa-miR-2467-5p, hsa-miR-26a-5p, hsa-miR-29a-3p, hsa-miR-30b-3p, hsa-miR-30c-1-3p, hsa-miR-30c-2-3p, hsa-miR-3117-3p, hsa-miR-3122, hsa-miR-3135a,
hsa-miR-3152-5p, hsa-miR-3187-5p, hsa-miR-3198, hsa-miR-335-5p, hsa-miR-342-3p, hsa-miR-3664-5p, hsa-miR-367-5p, hsa-miR-3689a-3p, hsa-miR-3689b-3p, hsa-miR-3689c, hsa-miR-371a-5p, hsa-miR-371b-5p, hsa-miR-372-5p, hsa-miR-373-5p, hsa-miR-377-5p, hsa-miR-383-3p, hsa-miR-383-5p, hsa-miR-3912-5p, hsa-miR-3913-5p, hsa-miR-3927-3p, hsa-miR-3929, hsa-miR-4252, hsa-miR-4266, hsa-miR-4279, hsa-miR-4284,
hsa-miR-4294, hsa-miR-4309, hsa-miR-4324, hsa-miR-4421, hsa-miR-4433a-3p, hsa-miR-4436a, hsa-miR-4445-5p, hsa-miR-4451, hsa-miR-4458, hsa-miR-4478, hsa-miR-4500, hsa-miR-450a-1-3p, hsa-miR-4534, hsa-miR-455-3p, hsa-miR-4639-3p, hsa-miR-4645-3p, hsa-miR-4695-5p, hsa-miR-4699-5p, hsa-miR-4708-5p, hsa-miR-4722-3p, hsa-miR-4728-5p, hsa-miR-4761-5p, hsa-miR-4770, hsa-miR-4774-3p, hsa-miR-4775,
hsa-miR-4779, hsa-miR-4793-3p, hsa-miR-4797-5p, hsa-miR-485-5p, hsa-miR-498-5p, hsa-miR-5000-3p, hsa-miR-5000-5p, hsa-miR-508-5p, hsa-miR-5189-5p, hsa-miR-544b, hsa-miR-545-5p, hsa-miR-550b-2-5p, hsa-miR-5586-3p, hsa-miR-562, hsa-miR-5699-3p, hsa-miR-6086, hsa-miR-6088, hsa-miR-612, hsa-miR-616-5p, hsa-miR-625-5p, hsa-miR-6499-3p, hsa-miR-651-5p, hsa-miR-6512-3p, hsa-miR-6513-5p, hsa-miR-6514-5p,
hsa-miR-6516-5p, hsa-miR-661, hsa-miR-665, hsa-miR-6720-5p, hsa-miR-6727-3p, hsa-miR-6742-3p, hsa-miR-6747-3p, hsa-miR-6748-3p, hsa-miR-6755-3p, hsa-miR-6778-5p, hsa-miR-6779-5p, hsa-miR-6780a-5p, hsa-miR-6783-3p, hsa-miR-6785-5p, hsa-miR-6788-5p, hsa-miR-6791-3p, hsa-miR-6794-3p, hsa-miR-6799-5p, hsa-miR-6807-5p, hsa-miR-6823-3p, hsa-miR-6829-3p, hsa-miR-6831-5p, hsa-miR-6840-3p, hsa-miR-6849-3p, hsa-miR-6852-5p,
hsa-miR-6860, hsa-miR-6869-5p, hsa-miR-6883-5p, hsa-miR-6884-5p, hsa-miR-6894-5p, hsa-miR-7106-5p, hsa-miR-7160-5p, hsa-miR-7162-3p, hsa-miR-759, hsa-miR-766-3p, hsa-miR-7703, hsa-miR-7977, hsa-miR-8055, hsa-miR-8082, hsa-miR-887-5p, hsa-miR-890, hsa-miR-939-3p, hsa-miR-98-5p

microRNA set: regulation of B cell proliferation (GO:0030888)
